# RB1 (RB transcriptional corepressor 1) (part 1 of 3)

Organism: Homo sapiens
Source: TFLink, small- and large-scale evidence

Targets (10728):
A1BG AAAS AADAT AAGAB AAK1 AAMDC AAMP AANAT AAR2 AARD AARS1 AARS2 AARSD1 AASDH AATF ABAT ABCA2 ABCA3 ABCA5 ABCA7 ABCB10 ABCB6 ABCB8 ABCB9 ABCC11
ABCC12 ABCC3 ABCC4 ABCC5 ABCD1 ABCD3 ABCD4 ABCE1 ABCF1 ABCF2 ABCF3 ABCG2 ABCG4 ABHD1 ABHD11 ABHD12 ABHD13 ABHD14A-ACY1 ABHD14B ABHD15 ABHD16A ABHD17A ABHD17B ABHD2 ABHD3
ABHD4 ABHD5 ABHD8 ABI1 ABI2 ABITRAM ABL1 ABL2 ABLIM2 ABLIM3 ABR ABRAXAS1 ABT1 ABTB1 ABTB2 ABTB3 ACAA1 ACAA2 ACACA ACACB ACAD10 ACAD11 ACAD8 ACAD9 ACADM
ACADS ACADSB ACAP1 ACAP2 ACAP3 ACAT1 ACAT2 ACBD3 ACBD4 ACBD5 ACBD6 ACBD7 ACCS ACD ACE ACER2 ACER3 ACHE ACIN1 ACKR2 ACLY ACO1 ACO2 ACOT11 ACOT13
ACOT2 ACOT7 ACOT9 ACOX1 ACOX2 ACOX3 ACP1 ACP2 ACSF3 ACSL1 ACSL3 ACSL4 ACSS2 ACTA2 ACTB ACTG1 ACTL6A ACTL6B ACTMAP ACTN1 ACTN3 ACTN4 ACTR10 ACTR1A ACTR1B
ACTR2 ACTR3 ACTR3B ACTR5 ACTR6 ACVR1 ACVR1B ACVR1C ACVR2A ACVR2B ACY1 ACYP1 ADA ADAM10 ADAM11 ADAM12 ADAM15 ADAM17 ADAM19 ADAM9 ADAMTS1 ADAMTS10 ADAMTS14 ADAMTS17 ADAMTS7
ADAMTS9 ADAMTSL4 ADAMTSL5 ADAP1 ADAP2 ADAR ADARB1 ADAT1 ADAT2 ADAT3 ADCK1 ADCK2 ADCK5 ADCY3 ADCY7 ADCY9 ADCYAP1 ADD1 ADD2 ADD3 ADGB ADGRA2 ADGRA3 ADGRB1 ADGRB2
ADGRB3 ADGRD2 ADGRE3 ADGRF3 ADGRG1 ADGRG3 ADGRG6 ADGRL1 ADHFE1 ADIRF ADISSP ADK ADNP ADNP2 ADO ADORA2A ADORA2B ADPGK ADPRM ADPRS ADRA1D ADRA2B ADRM1 ADSL ADSS1
ADSS2 AEBP1 AEBP2 AEN AFAP1L1 AFDN AFF1 AFF3 AFF4 AFG1L AFG2A AFG2B AFG3L2 AFMID AFTPH AGA AGAP1 AGAP3 AGBL2 AGBL5 AGFG1 AGFG2 AGGF1 AGK AGO1
AGO2 AGO3 AGO4 AGPAT1 AGPAT2 AGPAT3 AGPAT4 AGPAT5 AGRN AGTPBP1 AGTRAP AHCTF1 AHCY AHCYL1 AHCYL2 AHDC1 AHI1 AHNAK AHRR AHSA1 AHSA2P AIDA AIF1L AIFM1 AIFM2
AIFM3 AIG1 AIMP2 AIP AIRIM AJM1 AJUBA AK1 AK2 AK3 AK4 AK5 AK6 AK7 AK9 AKAIN1 AKAP1 AKAP10 AKAP11 AKAP17A AKAP19 AKAP3 AKAP7 AKAP8 AKAP8L
AKAP9 AKIP1 AKIRIN1 AKIRIN2 AKNA AKNAD1 AKR1A1 AKR1B1 AKR1D1 AKR7A2 AKT1 AKT1S1 AKT2 AKT3 AKTIP ALAD ALAS1 ALCAM ALDH16A1 ALDH1A2 ALDH1B1 ALDH1L2 ALDH2 ALDH3A2 ALDH5A1
ALDH6A1 ALDH7A1 ALDOA ALG1 ALG10 ALG10B ALG11 ALG12 ALG13 ALG14 ALG1L2 ALG2 ALG3 ALG5 ALG6 ALG8 ALG9 ALKBH1 ALKBH2 ALKBH3 ALKBH4 ALKBH5 ALKBH6 ALKBH7 ALMS1
ALOX12B ALOX5 ALPK1 ALPL ALS2CL ALYREF AMACR AMBRA1 AMD1 AMDHD2 AMER3 AMFR AMIGO1 AMIGO3 AMMECR1 AMN1 AMOT AMOTL1 AMPD3 AMT ANAPC1 ANAPC10 ANAPC11 ANAPC13 ANAPC15
ANAPC16 ANAPC2 ANAPC4 ANAPC5 ANAPC7 ANG ANGEL1 ANGEL2 ANGPTL2 ANGPTL4 ANGPTL6 ANK1 ANK2 ANKDD1A ANKFY1 ANKH ANKHD1 ANKHD1-EIF4EBP3 ANKLE2 ANKMY1 ANKMY2 ANKRA2 ANKRD10 ANKRD11 ANKRD12
ANKRD13A ANKRD13B ANKRD13C ANKRD13C-DT ANKRD13D ANKRD16 ANKRD17 ANKRD18A ANKRD2 ANKRD20A2P ANKRD20A4P ANKRD23 ANKRD24 ANKRD26 ANKRD27 ANKRD28 ANKRD29 ANKRD31 ANKRD33B ANKRD35 ANKRD36 ANKRD37 ANKRD39 ANKRD40 ANKRD44
ANKRD45 ANKRD46 ANKRD49 ANKRD50 ANKRD52 ANKRD53 ANKRD54 ANKRD6 ANKRD62 ANKRD63 ANKRD9 ANKS1A ANKS1B ANKS3 ANKS6 ANKUB1 ANKZF1 ANLN ANO1 ANO10 ANO3 ANO6 ANO7 ANO8 ANP32A
ANP32B ANP32E ANPEP ANTKMT ANTXR2 ANTXRL ANXA11 ANXA2 ANXA2R ANXA4 ANXA5 ANXA6 ANXA7 AOPEP AP1AR AP1M1 AP1S1 AP1S2 AP2A1 AP2A2 AP2M1 AP2S1 AP3B1 AP3B2 AP3D1
AP3M1 AP3M2 AP3S2 AP4B1 AP4E1 AP4M1 AP4S1 AP5B1 AP5M1 AP5S1 AP5Z1 APAF1 APBA1 APBB2 APBB3 APC2 APEH APEX1 APH1A API5 APIP APLF APLP1 APLP2 APMAP
APOBEC3B APOBEC3C APOBEC3D APOC2 APOE APOL2 APOL3 APOLD1 APOM APOO APOOL APP APPBP2 APPL1 APPL2 APRT APTX AQP11 AQP3 AQP6 AQR ARAP1 ARB2A ARCN1 AREG
ARF1 ARF3 ARF5 ARF6 ARFGAP1 ARFGAP2 ARFGAP3 ARFGEF1 ARFGEF2 ARFIP1 ARFIP2 ARFRP1 ARG2 ARGLU1 ARHGAP1 ARHGAP12 ARHGAP18 ARHGAP19 ARHGAP20 ARHGAP21 ARHGAP22 ARHGAP24 ARHGAP26 ARHGAP28 ARHGAP29
ARHGAP30 ARHGAP31 ARHGAP33 ARHGAP4 ARHGAP40 ARHGAP44 ARHGAP5 ARHGDIA ARHGEF1 ARHGEF10 ARHGEF10L ARHGEF11 ARHGEF12 ARHGEF16 ARHGEF17 ARHGEF18 ARHGEF19 ARHGEF2 ARHGEF26 ARHGEF3 ARHGEF33 ARHGEF37 ARHGEF39 ARHGEF40 ARHGEF7
ARID1A ARID1B ARID2 ARID3A ARID3B ARID4A ARID4B ARID5A ARID5B ARIH1 ARIH2 ARK2N ARL1 ARL13B ARL14EP ARL15 ARL16 ARL2 ARL2-SNX15 ARL2BP ARL3 ARL4A ARL5A ARL5B ARL6IP1
ARL6IP4 ARL6IP5 ARL6IP6 ARL8A ARL8B ARMC1 ARMC10 ARMC12 ARMC2 ARMC5 ARMC7 ARMC8 ARMCX6 ARMH1 ARMH3 ARMH4 ARNT ARPC1A ARPC1B ARPC2 ARPC3 ARPC4 ARPC4-TTLL3 ARPC5 ARPC5L
ARPP19 ARRB1 ARRB2 ARRDC1 ARRDC2 ARRDC3 ARSD ARSI ARSK ART5 ARTN ARV1 ARVCF ASAH1 ASAH2B ASAP1 ASAP2 ASAP3 ASB1 ASB13 ASB16 ASB3 ASB6 ASB8 ASCC1
ASCC2 ASCC3 ASDURF ASF1A ASF1B ASGR1 ASH1L ASH2L ASIC1 ASIC4 ASL ASMTL ASNS ASNSD1 ASPH ASPHD1 ASPHD2 ASPNAT ASPSCR1 ASRGL1 ASS1 ASTE1 ASTL ASTN2 ASXL1
ASXL2 ATAD2 ATAD2B ATAD3A ATAD3B ATAD5 ATE1 ATF2 ATF3 ATF4 ATF5 ATF7 ATF7-NPFF ATF7IP ATG10 ATG101 ATG13 ATG14 ATG16L1 ATG16L2 ATG2A ATG3 ATG4B ATG4C ATG4D
ATG5 ATG7 ATG9A ATIC ATL1 ATL2 ATL3 ATM ATMIN ATN1 ATOH8 ATOSA ATOSB ATOX1 ATP10A ATP11A ATP11B ATP13A1 ATP13A2 ATP13A3 ATP13A4 ATP1A3 ATP1B1 ATP1B3 ATP23
ATP2A1 ATP2A2 ATP2A3 ATP2B1 ATP5F1A ATP5F1C ATP5F1D ATP5F1E ATP5IF1 ATP5MC1 ATP5MC2 ATP5MC3 ATP5ME ATP5MF ATP5MF-PTCD1 ATP5MG ATP5MJ ATP5MK ATP5PD ATP5PF ATP5PO ATP6AP1 ATP6AP1L ATP6AP2 ATP6V0A1
ATP6V0A2 ATP6V0B ATP6V0C ATP6V0D1 ATP6V0E2 ATP6V1B2 ATP6V1C1 ATP6V1D ATP6V1E1 ATP6V1E2 ATP6V1F ATP6V1G1 ATP6V1G2 ATP6V1G2-DDX39B ATP7A ATP7B ATP8A1 ATP8B1 ATP8B2 ATP8B3 ATP9B ATPAF1 ATPAF2 ATPSCKMT ATR
ATRAID ATRIP ATXN1 ATXN10 ATXN1L ATXN2 ATXN2L ATXN3 ATXN7 ATXN7L1 ATXN7L3 ATXN7L3B AUH AUNIP AUP1 AURKA AURKAIP1 AURKB AUTS2 AVL9 AVPI1 AVPR1A AXDND1 AXIN1 AXIN2
AXL AZI2 AZIN1 AZIN2 AZU1 B2M B3GALNT1 B3GALNT2 B3GALT4 B3GALT6 B3GAT3 B3GLCT B3GNT4 B4GALNT1 B4GALT1 B4GALT2 B4GALT3 B4GALT4 B4GALT5 B4GALT6 B4GALT7 B4GAT1 B9D1 B9D2 BABAM2
BACE1 BACH1 BACH2 BAD BAG1 BAG2 BAG3 BAG5 BAG6 BAHCC1 BAIAP2 BAIAP2L1 BAIAP3 BAK1 BAMBI BANF1 BANP BAP1 BAP18 BARD1 BARHL1 BASP1 BATF2 BATF3 BAX
BAZ1A BAZ1B BAZ2A BBC3 BBIP1 BBLN BBOF1 BBS1 BBS2 BBS4 BBS5 BBS7 BCAM BCAP29 BCAP31 BCAR1 BCAR3 BCAS1 BCAS2 BCAS3 BCAS4 BCAT1 BCAT2 BCCIP BCDIN3D
BCKDHA BCKDHB BCKDK BCL2 BCL2L1 BCL2L11 BCL2L12 BCL2L13 BCL2L2 BCL3 BCL6 BCL6B BCL7A BCL7B BCL7C BCL9 BCL9L BCOR BCORL1 BCR BCS1L BDH1 BDKRB2 BDNF BDP1
BECN1 BEND3 BEND6 BEND7 BEST1 BET1L BEX4 BFAR BFSP1 BHLHE40 BHLHE41 BICC1 BICD1 BICD2 BICDL1 BICRA BICRAL BIN1 BIRC2 BIRC3 BIRC5 BIRC6 BIVM BIVM-ERCC5 BKGD
BLCAP BLM BLMH BLOC1S1 BLOC1S2 BLOC1S3 BLOC1S5 BLOC1S5-TXNDC5 BLOC1S6 BLTP1 BLTP2 BLTP3A BLTP3B BLVRA BLVRB BLZF1 BMAL1 BMAL2 BMERB1 BMF BMI1 BMP1 BMP2K BMP6 BMP7
BMP8B BMPR1A BMS1 BNC2 BNIP1 BNIP2 BNIP3L BOC BOD1 BOD1L1 BOLA1 BOLA3 BOP1 BORA BORCS5 BORCS7 BORCS8 BPGM BPHL BPNT1 BPNT2 BPTF BRAF BRAP BRAT1
BRCA1 BRCA2 BRCC3 BRD2 BRD3 BRD3OS BRD4 BRD7 BRD9 BRF1 BRF2 BRI3 BRINP2 BRIP1 BRIX1 BRK1 BRME1 BRMS1 BRMS1L BROX BRPF1 BRPF3 BRSK1 BRSK2 BRWD1
BSCL2 BSDC1 BSG BSN BST1 BTAF1 BTBD1 BTBD10 BTBD19 BTBD2 BTBD3 BTBD7 BTBD9 BTD BTF3 BTF3L4 BTG1 BTG2 BTG3 BTK BTRC BUB1 BUB1B BUB3 BUD13
BUD23 BUD31 BYSL BZW1 BZW2 C10orf143 C10orf53 C10orf67 C11orf21 C11orf24 C11orf65 C11orf68 C11orf91 C11orf96 C11orf98 C12orf43 C12orf60 C12orf76 C14orf119 C14orf93 C15orf40 C15orf61 C16orf46 C16orf86 C16orf95
C17orf100 C17orf113 C17orf58 C17orf75 C18orf21 C18orf32 C18orf54 C19orf12 C19orf25 C19orf38 C19orf44 C19orf47 C19orf48P C19orf53 C19orf73 C19orf84 C1D C1GALT1C1 C1orf122 C1orf159 C1orf174 C1orf216 C1orf232 C1orf35 C1orf50
C1orf52 C1orf53 C1orf74 C1QBP C1QC C1QL1 C1QL4 C1QTNF1 C1QTNF2 C1QTNF9B C1R C1RL C1S C2 C20orf144 C20orf96 C21orf58 C21orf91 C22orf23 C22orf39 C22orf46P C2CD2 C2CD2L C2CD3 C2CD4C
C2CD5 C2orf15 C2orf42 C2orf68 C2orf69 C2orf76 C2orf81 C2orf92 C3orf18 C3orf38 C3orf49 C3orf52 C3orf86P C4orf33 C4orf36 C4orf46 C4orf51 C4orf54 C5AR1 C5orf15 C5orf22 C5orf24 C5orf47 C5orf52 C6orf118
C6orf120 C6orf136 C6orf141 C6orf47 C6orf52 C6orf62 C6orf89 C7orf25 C7orf57 C8G C8orf33 C8orf44 C8orf48 C8orf58 C8orf76 C8orf82 C8orf88 C9 C9orf40 C9orf43 C9orf72 C9orf78 C9orf85 CA1 CA11
CA12 CA13 CA2 CA4 CA5B CAAP1 CAB39 CAB39L CABIN1 CABLES1 CABLES2 CABP1 CACFD1 CACHD1 CACNA1C CACNA1G CACNA1H CACNA1S CACNA2D4 CACNB3 CACNG2 CACNG7 CACTIN CACUL1 CACYBP
CAD CADM1 CADM2 CADM4 CAGE1 CALB2 CALCOCO1 CALCOCO2 CALD1 CALM1 CALM2 CALM3 CALR CALR3 CALU CAMK1 CAMK1D CAMK2B CAMK2D CAMK2G CAMK2N1 CAMK4 CAMKK2 CAMKMT CAMLG
CAMSAP1 CAMSAP2 CAMTA1 CAMTA2 CAND1 CAND2 CANT1 CANX CAP1 CAPG CAPN10 CAPN12 CAPN14 CAPN15 CAPN2 CAPN5 CAPN7 CAPNS1 CAPRIN1 CAPRIN2 CAPS2 CAPZA1 CAPZA2 CAPZB CARD10
CARD19 CARD8 CARF CARHSP1 CARINH CARM1 CARMIL1 CARMIL2 CARMIL3 CARNMT1 CARS1 CARS2 CASC3 CASD1 CASK CASKIN1 CASKIN2 CASP1 CASP2 CASP3 CASP6 CASP7 CASP8 CASP9 CAST
CASTOR1 CASTOR2 CASTOR3P CASZ1 CAT CATIP CATSPER4 CATSPERD CATSPERE CATSPERG CAV1 CAVIN1 CAVIN2 CAVIN3 CBARP CBFA2T2 CBFA2T3 CBFB CBL CBLB CBLL1 CBLN1 CBLN3 CBR1 CBR4
CBX1 CBX2 CBX3 CBX4 CBX5 CBX6 CBX7 CBX8 CBY1 CC2D1A CC2D1B CC2D2A CC2D2B CCAR1 CCAR2 CCDC102A CCDC102B CCDC106 CCDC107 CCDC110 CCDC112 CCDC116 CCDC117 CCDC12 CCDC121
CCDC124 CCDC125 CCDC126 CCDC127 CCDC13 CCDC134 CCDC136 CCDC137 CCDC138 CCDC14 CCDC142 CCDC144A CCDC146 CCDC148 CCDC149 CCDC15 CCDC150 CCDC157 CCDC159 CCDC163 CCDC167 CCDC171 CCDC174 CCDC175 CCDC18
CCDC181 CCDC184 CCDC186 CCDC190 CCDC191 CCDC194 CCDC196 CCDC22 CCDC25 CCDC27 CCDC28A CCDC28A-AS1 CCDC28B CCDC3 CCDC30 CCDC34 CCDC39 CCDC40 CCDC43 CCDC47 CCDC51 CCDC57 CCDC59 CCDC6 CCDC63
CCDC66 CCDC69 CCDC7 CCDC71 CCDC71L CCDC74B CCDC77 CCDC78 CCDC8 CCDC80 CCDC82 CCDC83 CCDC85A CCDC85B CCDC85C CCDC86 CCDC87 CCDC88A CCDC88B CCDC88C CCDC9 CCDC91 CCDC92 CCDC93 CCDC97
CCER1 CCHCR1 CCL27 CCM2 CCM2L CCN1 CCN2 CCN4 CCNA2 CCNB1 CCNB3 CCNC CCND1 CCND3 CCNDBP1 CCNE1 CCNE2 CCNF CCNG2 CCNH CCNI CCNJL CCNK CCNL1 CCNL2
CCNO CCNQ CCNT2 CCNY CCP110 CCPG1 CCR10 CCRL2 CCS CCSAP CCSER2 CCT2 CCT3 CCT4 CCT5 CCT6A CCT6B CCT7 CCT8 CCZ1B CD109 CD151 CD164 CD19 CD24
CD247 CD274 CD2BP2 CD300LG CD320 CD37 CD4 CD44 CD46 CD53 CD55 CD58 CD59 CD6 CD63 CD72 CD82 CD83 CD8A CD9 CD99L2 CDADC1 CDAN1 CDC123 CDC14A
CDC14B CDC16 CDC20 CDC20B CDC23 CDC25A CDC25B CDC25C CDC26 CDC34 CDC37 CDC37L1 CDC40 CDC42 CDC42BPA CDC42BPG CDC42EP1 CDC42EP3 CDC42EP4 CDC42SE1 CDC42SE2 CDC45 CDC50A CDC5L CDC6
CDC7 CDC73 CDCA2 CDCA3 CDCA4 CDCA5 CDCA7 CDCA7L CDCA8 CDCP2 CDH1 CDH18 CDH22 CDH24 CDHR2 CDHR3 CDHR4 CDIN1 CDIPT CDK1 CDK10 CDK11A CDK11B CDK13 CDK14
CDK16 CDK17 CDK19 CDK2 CDK2AP1 CDK2AP2 CDK3 CDK4 CDK5 CDK5R1 CDK5RAP1 CDK5RAP2 CDK5RAP3 CDK6 CDK7 CDK8 CDK9 CDKAL1 CDKL3 CDKL5 CDKN1A CDKN1B CDKN1C CDKN2A CDKN2AIP
CDKN2C CDKN2D CDNF CDON CDPF1 CDR2 CDR2L CDS2 CDT1 CDV3 CDYL CEACAM1 CEACAM19 CEBPA CEBPB CEBPD CEBPE CEBPG CEBPZ CELF1 CELF3 CELF4 CELF5 CELF6 CELSR2
CELSR3 CEMIP CEMIP2 CEMP1 CENATAC CEND1 CENPA CENPB CENPBD1P CENPC CENPE CENPF CENPH CENPI CENPK CENPL CENPM CENPN CENPO CENPP CENPQ CENPS CENPS-CORT CENPT CENPU
CENPV CENPW CENPX CEP112 CEP120 CEP128 CEP131 CEP135 CEP15 CEP152 CEP162 CEP164 CEP170 CEP19 CEP192 CEP20 CEP250 CEP290 CEP295 CEP350 CEP41 CEP43 CEP44 CEP55 CEP57
CEP57L1 CEP63 CEP68 CEP70 CEP76 CEP78 CEP83 CEP85 CEP85L CEP89 CEP95 CEPT1 CERCAM CERS2 CERS4 CERS5 CERS6 CERT1 CES2 CETN3 CFAP119 CFAP161 CFAP184 CFAP20 CFAP20DC
CFAP210 CFAP221 CFAP263 CFAP298 CFAP298-TCP10L CFAP36 CFAP410 CFAP418 CFAP43 CFAP52 CFAP53 CFAP54 CFAP58 CFAP61 CFAP65 CFAP68 CFAP73 CFAP74 CFAP77 CFAP91 CFAP96 CFAP97 CFAP97D1 CFAP99 CFDP1
CFH CFL1 CFL2 CFLAR CGB2 CGB7 CGGBP1 CGRRF1 CHAC1 CHAF1A CHAF1B CHAMP1 CHAT CHCHD1 CHCHD10 CHCHD2 CHCHD3 CHCHD4 CHCHD5 CHCHD6 CHCHD7 CHCT1 CHD1 CHD1L CHD2
CHD3 CHD6 CHD7 CHD8 CHD9 CHDH CHEK1 CHEK2 CHERP CHFR CHGB CHI3L2 CHIC2 CHIT1 CHKA CHKB CHKB-CPT1B CHLSN CHM CHML CHMP1A CHMP1B CHMP2A CHMP3 CHMP4A
CHMP4B CHMP5 CHMP6 CHMP7 CHN1 CHP1 CHPF CHPF2 CHRAC1 CHRM1 CHRM2 CHRNA5 CHRNB4 CHST10 CHST11 CHST12 CHST13 CHST2 CHST3 CHSY1 CHTF18 CHTF8 CHTOP CHURC1 CHURC1-FNTB
CIAO1 CIAO2A CIAO2B CIAO3 CIAPIN1 CIART CIB1 CIB2 CIB4 CIC CIDEB CILK1 CILP CIMIP5 CIMIP6 CINP CIP2A CIPC CIRBP CISD2 CISD3 CISH CIT CITED1 CITED2
CITED4 CIZ1 CKAP2 CKAP2L CKAP4 CKAP5 CKB CKLF CKLF-CMTM1 CKS2 CLASP1 CLASP2 CLASRP CLBA1 CLCC1 CLCF1 CLCN2 CLCN3 CLCN6 CLCN7 CLDN1 CLDN12 CLDN16 CLDN23 CLDN6
CLDND1 CLDND2 CLEC16A CLEC2B CLGN CLHC1 CLIC1 CLIC4 CLINT1 CLIP1 CLIP2 CLIP3 CLK1 CLK2 CLK3 CLMP CLN3 CLN5 CLN6 CLN8 CLNS1A CLOCK CLP1 CLPB CLPP
CLPS CLPTM1 CLPTM1L CLPX CLSPN CLSTN3 CLTA CLTB CLTC CLTCL1 CLU CLUH CLUL1 CLYBL CMBL CMC1 CMC2 CMC4 CMIP CMPK1 CMPK2 CMSS1 CMTM3 CMTM4 CMTR1
CMTR2 CNBD2 CNBP CNEP1R1 CNGA1 CNGA4 CNIH1 CNIH2 CNIH3 CNIH4 CNN2 CNN3 CNNM2 CNNM3 CNNM4 CNOT1 CNOT10 CNOT11 CNOT12 CNOT2 CNOT3 CNOT4 CNOT6 CNOT6L CNOT7
CNOT8 CNOT9 CNP CNPPD1 CNPY2 CNPY3 CNPY4 CNST CNTD1 CNTFR CNTLN CNTN5 CNTN6 CNTNAP1 CNTNAP2 CNTRL CNTROB COA1 COA3 COA4 COA5 COA7 COA8 COG1 COG2
COG3 COG4 COG6 COG7 COG8 COIL COL16A1 COL19A1 COL1A1 COL1A2 COL20A1 COL23A1 COL27A1 COL3A1 COL4A1 COL4A5 COL4A6 COL5A1 COL6A1 COL7A1 COL9A2 COLEC10 COLGALT1 COMMD1 COMMD10
COMMD2 COMMD3 COMMD3-BMI1 COMMD4 COMMD5 COMMD6 COMMD7 COMMD8 COMMD9 COMT COMTD1 COP1 COPA COPB1 COPB2 COPE COPRS COPS2 COPS3 COPS4 COPS5 COPS6 COPS7A COPS7B COPS8
COPS9 COPZ1 COQ10A COQ10B COQ2 COQ3 COQ4 COQ5 COQ6 COQ7 COQ8A COQ8B COQ9 CORO1A CORO1B CORO1C CORO2A CORO2B CORO6 CORO7 CORO7-PAM16 COTL1 COX10 COX11 COX14
COX15 COX16 COX17 COX18 COX19 COX20 COX4I1 COX5A COX5B COX6A1 COX6B1 COX6B2 COX6C COX7A2L COX7C COX8A COXFA4 COXFA4L3 CP CPAMD8 CPAP CPD CPE CPEB1 CPEB2
CPEB3 CPED1 CPLANE2 CPLX1 CPNE1 CPNE2 CPNE4 CPNE5 CPNE7 CPNE8 CPOX CPPED1 CPS1 CPSF1 CPSF2 CPSF3 CPSF4 CPSF6 CPSF7 CPT1A CPT1B CPT1C CPT2 CPTP CR1L
CRABP2 CRACR2A CRACR2B CRADD CRAMP1 CRAT CRB2 CRBN CREB1 CREB3 CREB3L2 CREB3L4 CREB5 CREBBP CREBL2 CREBRF CREBZF CREG1 CRELD1 CRELD2 CREM CRHR1 CRIP1 CRIPAK CRIPT
CRISPLD2 CRK CRKL CRLF1 CRLF3 CRLS1 CRNKL1 CROCC CROT CRTC1 CRTC2 CRTC3 CRY1 CRY2 CRYBG1 CRYBG2 CRYL1 CRYZL1 CS CSAD CSE1L CSF1 CSF3 CSGALNACT1 CSGALNACT2
CSHL1 CSK CSKMT CSNK1A1 CSNK1D CSNK1E CSNK1G1 CSNK1G2 CSNK1G3 CSNK2A1 CSNK2A2 CSNK2B CSPP1 CSRNP1 CSRNP2 CSRP1 CSRP2 CST3 CST9 CSTB CSTF1 CSTF2 CSTF2T CSTF3 CSTPP1
CT45A1 CT62 CTBP1 CTBP2 CTC1 CTCF CTCFL CTDNEP1 CTDP1 CTDSP1 CTDSP2 CTDSPL CTDSPL2 CTH CTIF CTNNA1 CTNNB1 CTNNBIP1 CTNNBL1 CTNND1 CTNS CTPS1 CTR9 CTSA CTSB
CTSC CTSD CTSH CTSL CTSO CTSV CTTN CTU1 CTU2 CTXN1 CUEDC1 CUEDC2 CUL1 CUL2 CUL3 CUL4A CUL5 CUL7 CUL9 CUTA CUTC CUX1 CWC15 CWC22 CWC25
CWC27 CWF19L1 CXADR CXCL10 CXCL12 CXCL2 CXCR6 CXorf58 CXXC1 CXXC5 CYB561 CYB561A3 CYB561D1 CYB561D2 CYB5A CYB5B CYB5D1 CYB5D2 CYB5R1 CYB5R3 CYB5R4 CYB5R5 CYBA CYC1 CYCS
CYLD CYP1A1 CYP20A1 CYP24A1 CYP26A1 CYP2E1 CYP2R1 CYP2S1 CYP2U1 CYP46A1 CYP4V2 CYP51A1 CYREN CYRIB CYSRT1 CYTH1 CYTH2 CYTH3 CZIB D2HGDH DAAM1 DAB1 DAB2IP DACH1 DACT3
DAD1 DAG1 DAGLA DAGLB DAND5 DAO DAP DAP3 DAPK1 DAPK2 DARS1 DAW1 DAXX DAZAP1 DBF4 DBI DBN1 DBNDD1 DBNDD2 DBNL DBP DBR1 DBT DCAF1 DCAF10
DCAF11 DCAF12 DCAF13 DCAF15 DCAF16 DCAF17 DCAF4 DCAF5 DCAF6 DCAF7 DCAF8 DCAKD DCBLD1 DCBLD2 DCK DCLK2 DCLRE1A DCLRE1B DCLRE1C DCP1A DCP1B DCP2 DCPH1 DCTN1 DCTN2
DCTN4 DCTN5 DCTPP1 DCUN1D1 DCUN1D2 DCUN1D3 DCUN1D4 DCUN1D5 DCXR DDA1 DDAH1 DDAH2 DDB1 DDB2 DDHD2 DDI2 DDIT3 DDIT4 DDOST DDR1 DDR2 DDX1 DDX10 DDX11 DDX17
DDX18 DDX19A DDX19B DDX21 DDX23 DDX24 DDX25 DDX27 DDX31 DDX39A DDX39B DDX3X DDX41 DDX42 DDX46 DDX47 DDX49 DDX5 DDX50 DDX51 DDX52 DDX55 DDX59 DDX6 DEAF1
DECR1 DECR2 DEDD DEDD2 DEF6 DEF8 DEGS1 DEK DELE1 DEMA1 DENND10 DENND11 DENND1A DENND1C DENND2B DENND2D DENND3 DENND4A DENND4B DENND4C DENND5A DENND6A DENND6B DENR DEPDC1
DEPDC1B DEPDC4 DEPDC5 DEPDC7 DEPTOR DERA DERL2 DERL3 DERPC DESI1 DESI2 DET1 DEUP1 DEXI DFFA DGAT1 DGAT2 DGCR2 DGCR6L DGCR8 DGKA DGKD DGKE DGKG DGKH
DGKQ DGKZ DGLUCY DGUOK DHCR24 DHDDS DHDH DHFR DHFR2 DHODH DHPS DHRS1 DHRS11 DHRS12 DHRS13 DHRS3 DHRS4 DHRS4L2 DHRS7 DHRS7B DHRSX DHTKD1 DHX15 DHX16 DHX29
DHX30 DHX33 DHX34 DHX35 DHX36 DHX37 DHX38 DHX40 DHX58 DHX8 DHX9 DIABLO DIAPH1 DIAPH3 DIDO1 DIMT1 DIP2A DIP2B DIP2C DIPK1B DIPK2A DIS3 DIS3L DIS3L2 DISC1
DISP2 DISP3 DIXDC1 DKFZp434P228 DKK1 DKK2 DKKL1 DLAT DLC1 DLD DLEU1 DLG1 DLG2 DLG3 DLG4 DLG5 DLGAP4 DLGAP5 DLL1 DLL3 DLST DLX1 DLX2 DLX3 DMAC2
DMAC2L DMAP1 DMC1 DMGDH DMKN DMPK DMTF1 DMTN DMWD DMXL1 DMXL2 DNA2 DNAAF1 DNAAF10 DNAAF11 DNAAF3 DNAAF4 DNAAF5 DNAAF8 DNAAF9 DNAH14 DNAH2 DNAH6 DNAI1 DNAI4
DNAJA1 DNAJA2 DNAJA3 DNAJB1 DNAJB11 DNAJB12 DNAJB14 DNAJB4 DNAJB5 DNAJB6 DNAJB9 DNAJC1 DNAJC10 DNAJC11 DNAJC13 DNAJC14 DNAJC16 DNAJC17 DNAJC18 DNAJC19 DNAJC2 DNAJC21 DNAJC24 DNAJC25 DNAJC25-GNG10
DNAJC27 DNAJC28 DNAJC3 DNAJC30 DNAJC4 DNAJC5 DNAJC6 DNAJC7 DNAJC8 DNAJC9 DNAL1 DNASE1 DNASE2 DNER DNLZ DNM1 DNM1L DNM2 DNM3 DNMBP DNMT1 DNMT3A DNMT3B DNPEP DNPH1
DNTTIP1 DNTTIP2 DOC2A DOCK1 DOCK10 DOCK11 DOCK4 DOCK5 DOCK7 DOCK9 DOHH DOK1 DOK4 DOK5 DOLK DOLPP1 DONSON DOP1A DOP1B DORIP1 DOT1L DPAGT1 DPCD DPF1 DPF2
DPF3 DPH1 DPH2 DPH3 DPH5 DPH6 DPH7 DPM1 DPM2 DPM3 DPP7 DPP8 DPP9 DPY19L1 DPY19L2 DPY19L3 DPY19L4 DPY30 DPYD DPYSL2 DPYSL3 DR1 DRAM1 DRAM2 DRAP1
DRC1 DRC10 DRC3 DRC4 DRC7 DRC8 DRC9 DRG1 DRG2 DROSHA DSC2 DSCAML1 DSCC1 DSE DSEL DSG2 DSN1 DST DSTN DSTYK DTD1 DTD2 DTL DTNA DTNB
DTNBP1 DTWD1 DTWD2 DTX4 DTYMK DUS1L DUS2 DUS3L DUSP1 DUSP10 DUSP11 DUSP12 DUSP13B DUSP16 DUSP18 DUSP2 DUSP22 DUSP23 DUSP28 DUSP3 DUSP4 DUSP5 DUSP6 DUSP7 DUSP8
DUSP9 DUT DVL1 DVL2 DVL3 DXO DYM DYNC1H1 DYNC1I2 DYNC1LI1 DYNC1LI2 DYNC2H1 DYNC2I1 DYNC2I2 DYNC2LI1 DYNLL1 DYNLRB1 DYNLRB2 DYNLT1 DYNLT2 DYNLT2B DYNLT3 DYNLT4 DYRK1A DYRK1B
DYRK3 DYRK4 DYSF DZANK1 DZIP1 DZIP3 E2F1 E2F2 E2F3 E2F4 E2F5 E2F6 E2F7 E4F1 EAF1 EAF2 EAPP EARS2 EBAG9 EBF1 EBF3 EBNA1BP2 EBP EBPL ECD
ECE1 ECE2 ECH1 ECHDC1 ECI1 ECI2 ECM1 ECPAS ECSIT ECT2 EDC3 EDC4 EDEM1 EDEM2 EDEM3 EDF1 EDRF1 EEA1 EED EEF1A1 EEF1AKMT1 EEF1AKMT2 EEF1AKMT3 EEF1AKMT4 EEF1AKMT4-ECE2
EEF1B2 EEF1D EEF1E1 EEF1E1-BLOC1S5 EEF1G EEF2 EEF2K EEF2KMT EEFSEC EEIG1 EEIG2 EEPD1 EFCAB12 EFCAB13 EFCAB14 EFCAB6 EFCAB7 EFEMP2 EFHB EFHC1 EFHD1 EFHD2 EFL1 EFNA3 EFNA4
EFNA5 EFNB1 EFNB2 EFR3A EFS EFTUD2 EGF EGFR EGLN2 EGLN3 EGR1 EGR2 EGR3 EHBP1 EHBP1L1 EHD1 EHD2 EHD3 EHHADH EHMT1 EHMT2 EI24 EID1 EID2 EID2B
EIF1 EIF1AD EIF1AX EIF1B EIF2A EIF2AK1 EIF2AK2 EIF2AK3 EIF2AK4 EIF2B1 EIF2B2 EIF2B3 EIF2B4 EIF2B5 EIF2D EIF2S1 EIF2S2 EIF2S3 EIF3A EIF3B EIF3D EIF3E EIF3F EIF3G EIF3H
EIF3J EIF3K EIF3L EIF3M EIF4A1 EIF4A2 EIF4A3 EIF4B EIF4E EIF4E1B EIF4E2 EIF4EBP1 EIF4EBP2 EIF4EBP3 EIF4ENIF1 EIF4G1 EIF4G3 EIF4H EIF5A EIF5A2 EIF5B EIPR1 ELAC1 ELAC2 ELANE
ELAPOR1 ELAPOR2 ELAVL1 ELAVL3 ELF1 ELF2 ELF4 ELFN2 ELK1 ELK4 ELL ELL2 ELL3 ELMOD2 ELN ELOB ELOC ELOF1 ELOVL1 ELOVL2 ELOVL3 ELOVL4 ELOVL6 ELOVL7 ELP1
ELP2 ELP4 ELP5 ELP6 EMC1 EMC10 EMC2 EMC3 EMC4 EMC6 EMC7 EMC8 EMC9 EMD EME1 EME2 EMG1 EMILIN1 EML1 EML2 EML3 EML4 EML5 EML6 EMP1
EMP3 EMSY ENC1 ENDOD1 ENDOG ENDOU ENDOV ENGASE ENHO ENKD1 ENO1 ENO2 ENO3 ENO4 ENOPH1 ENOSF1 ENPP1 ENPP3 ENSA ENTPD4 ENTPD5 ENTPD6 ENTPD7 ENTR1 ENTREP1
ENTREP3 ENY2 EOGT EOLA1 EOLA2 EOMES EP300 EP400 EP400P1 EPAS1 EPB41 EPB41L1 EPB41L2 EPB41L4A EPB41L4B EPB41L5 EPC1 EPC2 EPG5 EPHA2 EPHA7 EPHB1 EPHB3 EPHB4 EPHB6
EPHX1 EPHX2 EPM2A EPM2AIP1 EPN1 EPN2 EPOP EPOR EPRS1 EPS15 EPS8 EPS8L1 EPS8L2 EPSTI1 ERAL1 ERAP1 ERBB2 ERBB3 ERBIN ERC1 ERCC1 ERCC3 ERCC4 ERCC5 ERCC6L2
ERCC8 ERF ERFL ERG28 ERGIC1 ERGIC2 ERGIC3 ERH ERI1 ERI2 ERI3 ERICH1 ERICH6 ERLEC1 ERLIN1 ERLIN2 ERMAP ERMARD ERMN ERMP1 ERN1 ERO1A ERO1B ERP29 ERP44
ERRFI1 ERV3-1 ERVK3-1 ESAM ESCO1 ESCO2 ESD ESF1 ESPL1 ESPN ESR2 ESRP2 ESRRA ESS2 ESYT1 ESYT2 ETAA1 ETF1 ETFA ETFB ETFBKMT ETFDH ETNK1 ETS1 ETS2
ETV1 ETV2 ETV3 ETV4 ETV6 EVC2 EVI5 EVI5L EVL EWSR1 EXD1 EXD2 EXD3 EXO1 EXO5 EXOC1 EXOC2 EXOC3 EXOC3L1 EXOC3L2 EXOC4 EXOC5 EXOC6 EXOC7 EXOC8
EXOG EXOSC1 EXOSC10 EXOSC2 EXOSC3 EXOSC4 EXOSC5 EXOSC6 EXOSC8 EXOSC9 EXT1 EXT2 EXTL2 EXTL3 EYA3 EZH1 EZH2 EZR F12 F2R F2RL1 F2RL3 F8 FA2H FAABTP
FAAP100 FAAP20 FAAP24 FADD FADS1 FADS2 FAF1 FAF2 FAHD1 FAHD2A FAIM2 FAM107B FAM110A FAM111A FAM111B FAM114A2 FAM117A FAM117B FAM120A FAM120AOS FAM120B FAM131A FAM131C FAM133B FAM135A
FAM13A FAM149B1 FAM151B FAM161A FAM162A FAM168A FAM168B FAM171A2 FAM174A FAM174C FAM182B FAM185A FAM187A FAM193A FAM193B FAM194C FAM199X FAM204A FAM20B FAM20C FAM216A FAM217B FAM218A FAM219A FAM220A
FAM221A FAM222A FAM222B FAM227A FAM227B FAM228B FAM229B FAM234A FAM241B FAM24B FAM3A FAM3C FAM43A FAM47E FAM50A FAM53A FAM53B FAM53C FAM76A FAM76B FAM78A FAM78B FAM81A FAM86B1 FAM89B
FAM8A1 FAM91A1 FAN1 FANCA FANCB FANCC FANCD2 FANCE FANCG FANCI FANCL FANCM FAR1 FARP1 FARP2 FARS2 FAS FASN FASTK FASTKD1 FASTKD2 FASTKD3 FASTKD4 FASTKD5 FAU
FAXDC2 FBF1 FBH1 FBL FBLN7 FBN1 FBRS FBXL12 FBXL13 FBXL14 FBXL16 FBXL17 FBXL18 FBXL19 FBXL2 FBXL20 FBXL3 FBXL4 FBXL5 FBXL6 FBXL7 FBXL8 FBXL9P FBXO11 FBXO15
FBXO17 FBXO2 FBXO21 FBXO22 FBXO24 FBXO25 FBXO27 FBXO28 FBXO30 FBXO31 FBXO32 FBXO33 FBXO34 FBXO36 FBXO38 FBXO4 FBXO42 FBXO43 FBXO45 FBXO46 FBXO48 FBXO5 FBXO6 FBXO7 FBXO8
FBXO9 FBXW11 FBXW2 FBXW5 FBXW7 FBXW8 FBXW9 FCGRT FCHO1 FCHO2 FCHSD1 FCHSD2 FCRLA FCSK FDFT1 FDPS FDX1 FDXACB1 FDXR FEM1A FEM1B FEN1 FER FERMT3 FERRY3
FEZ1 FEZF2 FGD3 FGD4 FGD6 FGF1 FGF18 FGF22 FGF5 FGF8 FGF9 FGFR1 FGFR2 FGFR3 FGGY FH FHDC1 FHIP1A FHIP1B FHIP2A FHIP2B FHIT FHL1 FHL2 FHL3
FHOD1 FIBCD1 FIBP FICD FIG4 FIGNL1 FILIP1 FILIP1L FIMP1 FIP1L1 FIRRM FIS1 FITM2 FIZ1 FJX1 FKBP10 FKBP11 FKBP14 FKBP15 FKBP1A FKBP1B FKBP2 FKBP3 FKBP4 FKBP5
FKBP7 FKBP8 FKBP9 FKBPL FKRP FKTN FLAD1 FLCN FLI1 FLII FLNA FLNC FLOT1 FLOT2 FLRT2 FLRT3 FLT1 FLT3LG FLVCR1 FLYWCH1 FLYWCH2 FMC1 FMN2 FMNL2 FMNL3
FMO4 FMO5 FMR1 FN1 FN3K FN3KRP FNBP1 FNBP1L FNBP4 FNDC1 FNDC11 FNDC3A FNDC3B FNDC5 FNDC8 FNIP1 FNTA FNTB FOCAD FOLR3 FOS FOSB FOSL1 FOSL2 FOXA1
FOXA2 FOXA3 FOXD1 FOXF1 FOXH1 FOXJ1 FOXJ2 FOXJ3 FOXK1 FOXK2 FOXL1 FOXL2 FOXL2NB FOXM1 FOXN2 FOXO3 FOXO6 FOXP1 FOXP4 FOXQ1 FOXRED1 FOXRED2 FOXS1 FPGS FPGT
FRA10AC1 FRAS1 FRAT1 FRAT2 FRG1 FRK FRMD3 FRMD5 FRMD8 FRMPD1 FRRS1 FRS2 FRS3 FRYL FSAF1 FSCN1 FSD1 FSD1L FSD2 FSIP1 FSIP2 FST FSTL3 FTCD FTH1
FTL FTSJ1 FTSJ3 FUBP1 FUBP3 FUCA1 FUCA2 FUNDC2 FUOM FURIN FUS FUT8 FUZ FXN FXR1 FXR2 FXYD3 FXYD5 FXYD7 FYB2 FYCO1 FYTTD1 FZD1 FZD2 FZD3
FZD4 FZD5 FZD7 FZD8 FZD9 FZR1 G0S2 G2E3 G3BP1 G3BP2 G6PC3 G6PD GAA GAB1 GABARAP GABARAPL1 GABARAPL2 GABBR1 GABBR2 GABPA GABPB1 GABPB2 GABRE GAD1 GADD45A
GADD45B GADD45GIP1 GADL1 GAK GALC GALE GALK2 GALNS GALNT1 GALNT10 GALNT11 GALNT12 GALNT18 GALNT2 GALNT4 GALR2 GALT GAMT GAN GANAB GANC GAP43 GAPDH GAPVD1 GAR1
GAREM1 GAREM2 GARNL3 GARRE1 GARS1 GAS1 GAS2 GAS2L1 GAS2L3 GAS6 GAS7 GASK1A GATA1 GATA2 GATA3 GATA6 GATAD1 GATAD2A GATB GATC GATD1 GATM GBA1 GBA2 GBF1
GBGT1 GBX1 GCA GCAT GCC2 GCFC2 GCHFR GCLC GCLM GCN1 GCNT1 GCSH GDAP1 GDE1 GDF15 GDF5 GDI1 GDI2 GDPD5 GDPGP1 GEM GEMIN2 GEMIN4 GEMIN5 GEMIN6
GEMIN7 GEN1 GET1 GET3 GET4 GFER GFI1B GFM1 GFM2 GFOD1 GFPT1 GFPT2 GFRA1 GFRA2 GFUS GFY GGA1 GGA2 GGA3 GGCT GGCX GGH GGN GGNBP2 GGPS1
GGT7 GH1 GHITM GHRHR GID4 GID8 GIGYF1 GIGYF2 GIMAP8 GIN1 GINM1 GINS1 GINS2 GINS3 GINS4 GIPC1 GIPC2 GJC1 GJC3 GK GK5 GKAP1 GLB1 GLB1L GLCCI1
GLCE GLE1 GLG1 GLI1 GLI2 GLI3 GLI4 GLIPR1L1 GLIPR2 GLIS2 GLIS3 GLMN GLMP GLO1 GLOD4 GLRA1 GLRX2 GLRX3 GLRX5 GLS GLS2 GLT8D1 GLT8D2 GLTP GLUD1
GLUD2 GLUL GLYATL1 GLYCTK GLYR1 GMCL1 GMDS GMEB1 GMEB2 GMFB GMFG GMIP GMNN GMPPA GMPPB GMPR GMPR2 GMPS GNA11 GNA12 GNA13 GNAI1 GNAI2 GNAI3 GNAL
GNAO1 GNAQ GNAS GNAZ GNB1 GNB1L GNB2 GNB4 GNE GNG10 GNG2 GNG3 GNG5 GNG7 GNL1 GNL2 GNL3 GNPAT GNPDA1 GNPDA2 GNPNAT1 GNPTAB GNPTG GNS GOLGA2
GOLGA3 GOLGA4 GOLGA5 GOLGA7 GOLGA8A GOLGA8B GOLGB1 GOLIM4 GOLM2 GOLPH3 GOLPH3L GOLT1B GON4L GON7 GOPC GORAB GORASP1 GORASP2 GOSR1 GOSR2 GOT1 GOT2 GP1BB GPAA1 GPALPP1
GPAM GPANK1 GPAT3 GPAT4 GPATCH11 GPATCH2L GPATCH3 GPATCH4 GPATCH8 GPBP1 GPBP1L1 GPC1 GPC2 GPC5 GPCPD1 GPD1L GPD2 GPER1 GPHA2 GPHN GPHRA GPHRB GPI GPIHBP1 GPKOW
GPLD1 GPN1 GPN2 GPN3 GPR107 GPR108 GPR137 GPR137C GPR146 GPR148 GPR153 GPR155 GPR158 GPR160 GPR161 GPR162 GPR176 GPR180 GPR19 GPR21 GPR3 GPR35 GPR37 GPR63 GPRC5A
